Organism: Mus musculus
Source: PanglaoDB
Organ: Immune system
Germ layer: Mesoderm

Canonical markers (83):
Cd2, Cd247, Ccl5, Cst7, Csf2, Clec2d, Adamts14, Ctsw, Klrb1b, Klrk1, Dpp4, Klra5, Cma1, Styk1, Klrb1, Ifng, Cd7, Chsy1, Serpinb9b, Nkg7, Ahr, Cd27, Serpinb9, Klra10, Samd3,
Xcl1, Cxcr4, Itgam, Il18r1, Il2rg, Klrc1, Sh2d2a, Cd3g, Gzmb, Klra3, Klrd1, Kir3dl1, Hopx, Prf1, Fhl2, Ca5b, Pcdh15, Il2rb, Kit, Gzmk, Lat, Klrc2, Klra1, Spon2, Zbtb16,
Tgfb1, Klrb1c, Gzma, Klra8, Dok2, Ctla2a, Klrb1f, Sema6d, Slamf6, Gzmm, Tbx21, Klra7, Fasl, Ccl4, Klra9, Ccl3, Klre1, Klrg1, Cd244a, Cd8a, Ncr1, Itgax, Ms4a4b, Slamf7, Txk,
Cd69, Klrb1a, Itga2, S100a4, Dock2, Dusp2, Hmbox1, Cd33

Other markers (3):
- Trdc (T cell receptor delta, constant region)
- Klra4 (killer cell lectin-like receptor, subfamily A, member 4)
- Hsd11b1 (hydroxysteroid 11-beta dehydrogenase 1)

Cell type: NK cells
